IL1
Homo sapiens, Enrichr library Pfam Domains 2019

Set type: genes whose proteins contain a domain or belong to a family
Resource: https://pfam.xfam.org/

Genes (9):
- IL36A (interleukin 36 alpha)
- IL18 (interleukin 18)
- IL36G (interleukin 36 gamma)
- IL1A (interleukin 1 alpha)
- IL37 (interleukin 37)
- IL38 (interleukin 38)
- IL36RN (interleukin 36 receptor antagonist)
- IL1B (interleukin 1 beta)
- IL1RN (interleukin 1 receptor antagonist)
